Organism: Rattus norvegicus
Source: Reactome, Enrichment Map gene sets
Note: members projected from human orthologs

Genes (41):
Ift81 Trip11 Ift57 Dynlrb2 Dync2h1 Ift46 Dync2i2 Dync2i1 Ift52 Ift74 Wdr35 Dync2li1 Tnpo1 Ift80 Ift20 Ift70a1 Ttc21b Ift27 Kif3a Kif3c Ift54 Dynlrb1 Ift56 Dynll2 Ift140
Wdr19 Ift172 Ift43 Kif3b Ift70a2 Dynlt5 Kif17 Dynll1 Ift88 Ift70b Kifap3 Ift22 Ift38 Ift25 Ift122 Dynlt2

Pathway: Intraflagellar transport
Identifier: 10186453
